Sphingolipidosis
Homo sapiens, Enrichr library Rare Diseases GeneRIF Gene Lists

Set type: genes associated with a disease
Resource: https://www.ncbi.nlm.nih.gov/gene/about-generif

Genes (192):
A4GALT, ABCA1, ABCG1, ABCG5, ABCG8, ACE, ADGRE2, ADGRE5, AGA, AGT, AGTR1, AMBP, ANXA6, APOA1, APOE, APP, ARF6, ARSA, ASAH1, ATG9A, ATP13A2, AZGP1, B4GALNT1, BACE1, BAX,
BDNF, BMP4, CALB1, CBL, CCL18, CCL2, CCL5, CD163, CD1D, CD80, CERS2, CERS3, CERS4, CERS5, CERS6, CHI3L1, CHIT1, CLN8, COL2A1, COL4A1, CRP, CSF1R, CST3, CSTB, CTSA,
CTSB, CTSD, CTSK, CTSL, CXCL8, CYP1A1, DCTN1, DDIT3, DNAJB11, DPP4, ESR2, F2, F2R, F5, FA2H, FAS, FKBP10, FLOT1, FLOT2, FOS, G6PD, GAA, GALC, GBA1, GBA2,
GBA3, GGA1, GH1, GLA, GLB1, GM2A, GNPTAB, GPM6B, GPNMB, GRN, HEXA, HEXB, HFE, HLA-B, HMOX1, HNRNPA1, HNRNPA2B1, HSPA8, HSPB1, ICAM1, IDUA, IL10, IL18, IL1A, IL1B,
IL6, INSR, ITCH, JAK2, KCNN4, KIR3DL1, LAMP1, LAMP2, LDLR, LMNB1, LRRK2, MAPK1, MAPK14, MAPT, MCOLN1, MIR95, MPO, MPV17, MTHFR, MTOR, MTX1, MYBPC3, NAGA, NAIP, NEGR1,
NES, NEU1, NFE2L2, NOS2, NOS3, NOTCH1, NOTCH3, NPC1, NPC1L1, NPC2, NPPB, OSBPL1A, PDCD6IP, PNPLA2, PON1, PPP2CA, PRKAG2, PRKCA, PRKCB, PRKCE, PRKN, PSAP, PTCH1, PTGS1, RAB4A,
RAB7A, RAB8A, RAB9A, RILP, S100B, SAR1B, SCARB2, SELE, SGPL1, SLC26A5, SLC6A3, SLC6A4, SMPD1, SMPD2, SMPDL3A, SNCA, SNCB, SPHK1, SPP1, SREBF2, STARD3, SUMF1, SYNPO, TARDBP, TCP1,
TERT, TFEB, TLR4, TMEM97, TNF, TNFRSF11B, TNNI3, TNNT2, TUBB4A, UGCG, UGT1A1, UMOD, UQCC1, VCAM1, VDR, VEGFA, VIM
